microRNA set: CDC7
Species: Homo sapiens
Database: miEAA, NPInter mature

microRNAs (18):
- hsa-miR-132-3p
- hsa-miR-212-3p
- hsa-miR-30a-3p
- hsa-miR-30b-3p
- hsa-miR-30c-1-3p
- hsa-miR-30d-3p
- hsa-miR-30e-3p
- hsa-miR-3156-5p
- hsa-miR-409-5p
- hsa-miR-485-3p
- hsa-miR-491-3p
- hsa-miR-524-3p
- hsa-miR-545-3p
- hsa-miR-548l
- hsa-miR-615-3p
- hsa-miR-630
- hsa-miR-6884-5p
- hsa-miR-885-3p
